Cell type: CD4 T cell effector memory CD45RA, bone marrow
Species: Homo sapiens
Database: Human Reference Atlas ASCT+B tables
Located in: Bone marrow
Organ: bone marrow

Gene markers (13):
NME1, SOCS1, PSAT1, IL4R, ODC1, WARS1, TRAC, STAT1, IL2, MAL, PYCR1, TNF, CD3D

Protein markers (5):
- CD8-
- CD3+
- CD45RA+
- CCR7+
- CD4-
